# PMC7300082-41598 2020 66556 MOESM11 ESM.xlsx-Supplementary Table 10-SIK1 SIK1

Organism: Homo sapiens
Source: Enrichr library Rummagene kinases
Set type: gene sets mined from supplementary tables of open-access papers
Resource: https://rummagene.com/

Genes (27):
- DPYSL3 (dihydropyrimidinase like 3)
- NRP1 (neuropilin 1)
- GNB4 (G protein subunit beta 4)
- ANG (angiogenin)
- RPS6KA2 (ribosomal protein S6 kinase A2)
- SGMS2 (sphingomyelin synthase 2)
- OR10A2 (olfactory receptor family 10 subfamily A member 2)
- CCNG2 (cyclin G2)
- UNC119 (unc-119 lipid binding chaperone)
- HIF1A (hypoxia inducible factor 1 subunit alpha)
- TGFBI (transforming growth factor beta induced)
- TPST1 (tyrosylprotein sulfotransferase 1)
- GPR87 (G protein-coupled receptor 87)
- TP53 (tumor protein p53)
- RORA (RAR related orphan receptor A)
- CCNK (cyclin K)
- UBE2D1 (ubiquitin conjugating enzyme E2 D1)
- CAPN9 (calpain 9)
- ISCA1 (iron-sulfur cluster assembly 1)
- SORBS3 (sorbin and SH3 domain containing 3)
- MCM4 (minichromosome maintenance complex component 4)
- TLK1 (tousled like kinase 1)
- KCNH2 (potassium voltage-gated channel subfamily H member 2)
- OR10A5 (olfactory receptor family 10 subfamily A member 5)
- BATF2 (basic leucine zipper ATF-like transcription factor 2)
- NOP56 (NOP56 ribonucleoprotein)
- SLC6A9 (solute carrier family 6 member 9)

Study: PMC7300082
